Organism: Xenopus laevis
Source: Gene Ontology annotations
Aspect: molecular function
Evidence codes: IEA electronic annotation

Genes annotated directly (1):
- enoph1.S (enolase-phosphatase 1 S homeolog): enables, IEA

GO term: acireductone synthase activity
Catalysis of the reactions:5-methylsulfanyl-2,3-dioxopentyl phosphate + H2O = 1,2-dihydroxy-5-(methylsulfanyl)pent-1-en-3-one + phosphate.
Identifier: GO:0043874
Parent terms: is a phosphatase activity
